# regulation of smooth muscle cell apoptotic process (GO:0034391)

Organism: Homo sapiens
Source: miEAA, GO Annotations indirect mature

microRNAs (37):
hsa-let-7c-5p, hsa-miR-124-3p, hsa-miR-126-3p, hsa-miR-128-3p, hsa-miR-132-3p, hsa-miR-133b, hsa-miR-138-5p, hsa-miR-142-5p, hsa-miR-155-3p, hsa-miR-155-5p, hsa-miR-181a-5p, hsa-miR-181b-5p, hsa-miR-181c-5p, hsa-miR-192-5p, hsa-miR-199a-5p, hsa-miR-199b-5p, hsa-miR-200c-3p, hsa-miR-204-5p, hsa-miR-215-5p, hsa-miR-216a-5p, hsa-miR-217-5p, hsa-miR-22-3p, hsa-miR-221-3p, hsa-miR-23b-3p, hsa-miR-29c-3p,
hsa-miR-331-3p, hsa-miR-34a-3p, hsa-miR-34a-5p, hsa-miR-373-3p, hsa-miR-4474-5p, hsa-miR-449a, hsa-miR-449b-5p, hsa-miR-520c-3p, hsa-miR-543, hsa-miR-548at-5p, hsa-miR-9-5p, hsa-miR-92a-3p
